GO term: four-way junction DNA binding
Species: Candida albicans SC5314
Database: Gene Ontology annotations
Description: Binding to a DNA segment containing four-way junctions, also known as Holliday junctions, a structure where two DNA double strands are held together by reciprocal exchange of two of the four strands, one strand each from the two original helices.
Identifier: GO:0000400
Synonyms: Holliday junction binding
Parent terms: is a DNA secondary structure binding
Child terms with annotated genes: crossed form four-way junction DNA binding (1)
Aspect: molecular function
Evidence codes: IBA biological aspect of ancestor; IEA electronic annotation

Genes annotated directly (1):
- MPH1 (3'-5' DNA helicase): enables, IEA; IBA

Further genes annotated to more specific terms (1):
CCE1
